Organism: Homo sapiens
Source: Enrichr library Rummagene transcription factors
Set type: gene sets mined from supplementary tables of open-access papers
Resource: https://rummagene.com/

Genes (214):
HIF1A, NTRK3, CDKN2B, VAMP3, VSIG10L, EDDM13, TM7SF3, SFTA2, ARID4A, MMP1, ELOVL4, HOXA5, KIR3DL2, LY96, CDH2, PITX1, NANOGP8, PTEN, AFAP1, FASN, KIR3DL3, TNFRSF10D, ADORA2B, MRGPRX2, EMX2,
RBM38, NFATC2, KRT10, KIR2DL5A, TNFRSF10A, F12, ADIPOR1, LMTK3, NUPR1, ITGAM, KIR2DL3, MYH14, CD36, UPK1A, FAM216A, ANGPT2, NDUFAF4, GCNT3, TP53, NANOG, SETD2, CDKN2A, ECI1, FAS, BCS1L,
CEMIP, CD82, SORT1, RUNX3, NEB, SLC6A14, FGD2, CDH1, RB1, TMEM258, PM20D2, CCNE1, CPM, ACOT4, MMP2, COTL1, PARP1, SMIM5, NMNAT2, CCND1, NES, CRYAB, KIR2DS3, NDRG4, RRM2B,
CRNN, CASP9, BCL2, KIR3DL1, LIPH, ABCC1, HOMER2, TWIST1, DEPDC7, TGFB1, FABP4, DLX5, SIRT1, NPM3, FA2H, MSMB, ABCB1, GPAT3, AKT1, PLXDC2, PADI1, RHOU, PLBD1, KIR2DS2, KIR3DS1,
CYP4F22, MYRFL, ZEB1, KDM1A, CASP3, QKI, VEGFA, TJP1, KIR3DP1, CACNA1C, MSX2, KIR2DS5, SPTSSB, KIR2DL4, FHDC1, IL38, KRT2, PALD1, ASNS, EPS8, KCNE1, SLC46A2, MMP9, COXFA4L2, KIR2DL5B,
EPB41L3, CTH, NUF2, FLVCR1, ACER1, CDK4, KRT19, MMP3, GLI2, NANOGP1, SMAD2, HYAL4, NEFM, ARL5A, ITPKB, EPCAM, ALDOC, LYNX1, TGFBI, WIF1, FETUB, TNFRSF10C, PTGER3, KRT1, SMAD7,
SLC39A2, ADAMTS5, KIR2DP1, PDCD4, GPX2, SNAI2, PDZK1IP1, FNIP2, COL5A1, TGM5, KCTD11, CCL27, LAMC2, PTPN21, CAMK1D, TIPIN, PGLYRP3, KIR2DS4, CRISPLD2, KANK4, CCDC3, ELF5, SOX2, GPRIN2, CSF2RB,
DNMT1, COL22A1, GNA14, KRT9, ERBB2, FRY, MRGPRX3, LYNX1-SLURP2, CDKN1A, CAV1, SNAI1, PLA2G2F, LAMB3, MCRIP2, OASL, TBC1D24, DSC1, IL22RA1, KIR2DS1, KIR2DL1, MAPK8, TINCR, KIR2DL2, FARP2, KLF2,
RDH12, HNRNPA2B1, TNFRSF10B, AADACL2, KRT77, AMDHD1, ABCC2, EZH2, ZBTB7C, KRT4, RPTN, AR, VIM, BAX

Gene set: PMC7880379-aging-13-202285-s003.xlsx-DElncRNA target-FEZF1 FEZF1
Study: PMC7880379
